Organism: Homo sapiens
Source: ChEA3 tissue library, lung
Content: genes co-expressed with the factor in samples of this tissue

Co-expressed genes (300):
ATP6V1A, DENND5A, FEM1C, DSE, TLR1, SNX10, HIPK3, CSGALNACT2, CTSS, SOAT1, HCK, MANBA, MARCHF1, EMILIN2, GK, FGR, PIK3AP1, PLEKHO2, CCRL2, RNF13, CD86, LYN, CCR1, MAP3K2, CYRIA,
SOS2, TBC1D9, OSBPL11, NCF2, SDC2, PILRA, CYP27A1, RNF144B, TLR4, C3AR1, IFNGR2, PJA2, GLUL, GPR137B, PPP1R15B, HLA-DRA, FNDC3B, TREM1, NLRC4, ABCG1, IRF8, ATP6V1B2, FIG4, MTMR6, PIK3CA,
ACSL1, MORC3, WDFY1, BLTP3B, MS4A4A, NOD2, MAN1A1, STX11, OLR1, ARRDC4, LILRB3, ADPRH, SH2B3, ACOX1, JAK2, LHFPL2, PNPLA8, KLHL24, TLR2, MAFB, CD300C, IRAK3, RRAGD, CREBRF, ENPP4,
KLF11, RNF19B, PSEN1, STX12, RAB20, SLC11A1, WI2-1896O14.1, PELI1, C9orf72, PLEKHB2, CYBB, CD300LF, PLIN2, JMJD1C, TLR8, MTMR3, PLBD1, FPR3, AQP9, MAN2B1, HLA-DPA1, PSAP, HK2, LILRB4, ABCA1,
DMXL1, LIPN, FKBP15, IL3RA, QKI, HK3, SLC8A1, HECA, CHSY1, MAP3K5, SH3GLB1, SIRPB1, FNIP2, PLXNC1, ARL5B, LONRF1, LRRC25, USP12, SLC31A2, CPEB4, OSBPL8, CTSB, THBD, BRAF, LAMP2,
ALAS1, ETS2, BMP2K, THEMIS2, HBP1, PPARG, RIPK2, MARCO, IL10RB, RAB8B, GRK3, MS4A7, ATP11B, RNASE6, SIGLEC9, BCL2A1, ITGAX, ITGAM, FCGR2B, NCF1, NCF1C, TET2, ABHD5, FAR2, CD4,
PLXDC2, SLC2A3, CDK14, LY86, OTUD1, NR1H3, WASHC4, FAM89A, CXCL16, IFNAR1, GM2A, FBXL3, DIAPH2, TFEC, CD83, ZNF654, SECTM1, MPEG1, HEXB, WDFY3, IL1RN, CSF2RB, CD300LB, STAC, TBC1D12,
FBP1, NFIL3, SLFN11, HLA-DQB1, ITGB8, PLEKHF2, DPYD, MS4A14, CTBS, PTPRO, PDCD1LG2, SLC49A3, SPART, RNF130, DOCK11, VSIG4, SPG11, CD68, FCGRT, OSCAR, TMEM167B, CSF1R, FGD4, TREM2, NCOA1,
DOCK2, ZFYVE16, C1QA, RP2, KDM7A, EPB41L3, TENT2, ARHGAP31, TUT7, PTPRE, SEC24A, SIGLEC5, ADTRP, C1QB, DENND4C, NCF4, PTAFR, FLVCR2, ELL2, TRAPPC11, SPI1, CD300E, USP25, KMO, UBR2,
SCYL2, GNA13, MAP3K1, FLT1, TTC39B, CD274, MTMR10, EVI5, IPMK, PCNX1, SHOC2, MMP19, FABP3, ITPRIP, P2RY13, P4HA1, B3GNT5, FPR2, WTAP, P2RX7, ADAP2, GPR84, LRCH1, CD14, TRPV2,
LPCAT2, EEIG2, LAPTM5, CXCL3, DMXL2, SIPA1L2, FCHO2, SLC43A2, CLIC2, HIVEP1, SCARB2, CLIP4, CLEC7A, CREBL2, LONRF3, COL8A2, IL6ST, LYZ, RAPGEF1, AGTPBP1, FPR1, ZNF25, NFAM1, CFP, SPOPL,
ALDH1A2, SYK, HLA-DMB, DCSTAMP, FABP4, ARRDC3, MXD1, ADA2, SLC22A15, SAMTOR, NCF1B, MAP3K8, DOCK4, ALOX5, C1orf162, C5AR1, DPEP2, NAMPT, CD80, ACAP2, MRC1, ALDH2, STAT5A, PLK3, CERT1

Transcription factor: BACH1 (BTB domain and CNC homolog 1)
